Gene set: Immunodeficiency
Species: Homo sapiens
Database: Harmonizome dataset DisGeNET Gene-Disease Associations
Link: https://www.disgenet.org/browser/0/1/0/C0477325
Set type: disease
Association: gene-disease associations curated from genetic association studies
Measurement: genetic association by data aggregation from genome-wide association and other genetic association studies

Genes (100):
- ADAM17 (ADAM metallopeptidase domain 17)
- ATN1 (atrophin 1)
- ATP6AP1 (ATPase H+ transporting accessory protein 1)
- BABAM1 (BRISC and BRCA1 A complex member 1)
- BCL10 (BCL10 immune signaling adaptor)
- BCL11B (BCL11 transcription factor B)
- BICRA (BRD4 interacting chromatin remodeling complex associated protein)
- CARD11 (caspase recruitment domain family member 11)
- CARMIL2 (capping protein regulator and myosin 1 linker 2)
- CD19 (CD19 molecule)
- CD22 (CD22 molecule)
- CD247 (CD247 molecule)
- CD27 (CD27 molecule)
- CD34 (CD34 molecule)
- CD38 (CD38 molecule)
- CD3D (CD3 delta subunit of T-cell receptor complex)
- CD3E (CD3 epsilon subunit of T-cell receptor complex)
- CD3G (CD3 gamma subunit of T-cell receptor complex)
- CD40LG (CD40 ligand)
- CD81 (CD81 molecule)
- CDCA7 (cell division cycle associated 7)
- CEBPA (CCAAT enhancer binding protein alpha)
- CORO1A (coronin 1A)
- CR2 (complement C3d receptor 2)
- CTPS1 (CTP synthase 1)
- CXCR4 (C-X-C motif chemokine receptor 4)
- CXCR5 (C-X-C motif chemokine receptor 5)
- CYP7B1 (cytochrome P450 family 7 subfamily B member 1)
- DNMT3B (DNA methyltransferase 3 beta)
- DOCK2 (dedicator of cytokinesis 2)
- DOP1A (DOP1 leucine zipper like protein A)
- DUSP4 (dual specificity phosphatase 4)
- E2F7 (E2F transcription factor 7)
- EXO1 (exonuclease 1)
- FANCD2 (FA complementation group D2)
- FANCI (FA complementation group I)
- FCGR3A (Fc gamma receptor IIIa)
- FOXN1 (forkhead box N1)
- FRMPD1 (FERM and PDZ domain containing 1)
- GGCT (gamma-glutamylcyclotransferase)
- GINS1 (GINS complex subunit 1)
- HELLS (helicase, lymphoid specific)
- ICOS (inducible T cell costimulator)
- IFNAR2 (interferon alpha and beta receptor subunit 2)
- IFNG (interferon gamma)
- IFNGR1 (interferon gamma receptor 1)
- IFNGR2 (interferon gamma receptor 2)
- IKBKB (inhibitor of nuclear factor kappa B kinase subunit beta)
- IKBKG (inhibitor of nuclear factor kappa B kinase regulatory subunit gamma)
- IKZF1 (IKAROS family zinc finger 1)
- IL12B (interleukin 12B)
- IL12RB1 (interleukin 12 receptor subunit beta 1)
- IL17RA (interleukin 17 receptor A)
- IL2 (interleukin 2)
- IL21 (interleukin 21)
- IL21R (interleukin 21 receptor)
- IL7 (interleukin 7)
- IL7R (interleukin 7 receptor)
- IRF2BP2 (interferon regulatory factor 2 binding protein 2)
- IRF7 (interferon regulatory factor 7)
- IRF8 (interferon regulatory factor 8)
- ISG15 (ISG15 ubiquitin like modifier)
- KLRC4-KLRK1 (KLRC4-KLRK1 readthrough)
- KLRK1 (killer cell lectin like receptor K1)
- KMT2A (lysine methyltransferase 2A)
- KRT20 (keratin 20)
- LAMTOR2 (late endosomal/lysosomal adaptor, MAPK and MTOR activator 2)
- LAT (linker for activation of T cells)
- LCK (LCK proto-oncogene, Src family tyrosine kinase)
- LRBA (LPS responsive beige-like anchor protein)
- MAGT1 (magnesium transporter 1)
- MALT1 (MALT1 paracaspase)
- MME (membrane metalloendopeptidase)
- MS4A1 (membrane spanning 4-domains A1)
- MSN (moesin)
- MUS81 (MUS81 structure-specific endonuclease subunit)
- NFE2L2 (NFE2 like bZIP transcription factor 2)
- NFKB1 (nuclear factor kappa B subunit 1)
- NFKB2 (nuclear factor kappa B subunit 2)
- PGM3 (phosphoglucomutase 3)
- PIK3R1 (phosphoinositide-3-kinase regulatory subunit 1)
- POMC (proopiomelanocortin)
- PRKDC (protein kinase, DNA-activated, catalytic subunit)
- RAD51 (RAD51 recombinase)
- RELB (RELB proto-oncogene, NF-kB subunit)
- RIPK1 (receptor interacting serine/threonine kinase 1)
- RORC (RAR related orphan receptor C)
- SH2D1A (SH2 domain containing 1A)
- STAT1 (signal transducer and activator of transcription 1)
- STAT2 (signal transducer and activator of transcription 2)
- STAT5A (signal transducer and activator of transcription 5A)
- STAT5B (signal transducer and activator of transcription 5B)
- TFRC (transferrin receptor)
- TNFRSF13B (TNF receptor superfamily member 13B)
- TNFRSF13C (TNF receptor superfamily member 13C)
- TNFRSF4 (TNF receptor superfamily member 4)
- TNFSF4 (TNF superfamily member 4)
- TP53BP1 (tumor protein p53 binding protein 1)
- UHRF1 (ubiquitin like with PHD and ring finger domains 1)
- UNC119 (unc-119 lipid binding chaperone)
